Zfat (zinc finger and AT hook domain containing)
Mus musculus, TFLink, small- and large-scale evidence

Targets (3083):
1700020L13Rik, 1700020N01Rik, 1700028K03Rik, 1700128F08Rik, 1810010H24Rik, 1810049J17Rik, 1810062G17Rik, 2010109A12Rik, 2310057M21Rik, 2310061I04Rik, 2410002F23Rik, 2700049A03Rik, 4930535I16Rik, 4933424G06Rik, 5730507C01Rik, 9130213A22Rik, 9430015G10Rik, 9430097D07Rik, 9530068E07Rik, A230052G05Rik, A930002H24Rik, A930009A15Rik, AA474408, Aatk, Abat,
Abca16, Abca2, Abca4, Abca5, Abcb9, Abcc6, Abcd1, Abcd3, Abcf1, Abcg4, Abcg8, Abhd15, Abhd5, Abhd6, Ablim2, Acadsb, Acat2, Acbd3, Ache, Acin1, Acot1, Acot12, Acp5, Acsl1, Acsl4,
Acss2, Actb, Actg1, Actn1, Actr1b, Actr2, Actrt3, Acvr1, Acvr1b, Acvr1c, Acvrl1, Adam11, Adam12, Adam15, Adam32, Adam33, Adam9, Adamts14, Adamts3, Adamts7, Adamtsl3, Adamtsl4, Adamtsl5, Adarb1, Adck1,
Adck5, Adcy1, Adcy3, Adgra1, Adgrb1, Adgrb2, Adgrb3, Adgrg2, Adgrl2, Adgrl3, Adgrl4, Adgrv1, Adh5, Adnp, Adprm, Adprs, Adra1a, Adrm1, Aebp2, Aff1, Aff2, Aff4, Afg1l, Afg3l1, Agap3,
Agbl5, Agk, Ago2, Ago4, Agpat5, Agtr1b, Agxt, Ahctf1, Ahdc1, Ahnak, Ahsa1, Aif1l, Aifm1, Aifm3, Ak2, Ak4, Akap1, Akap17b, Akap8, Akirin2, Akt1, Akt2, Alas1, Aldh16a1, Aldh1a2,
Aldh2, Aldh4a1, Aldh7a1, Aldh9a1, Aldoc, Alg13, Alg5, Alk, Alkbh7, Alox12, Alox12e, Aloxe3, Ambra1, Amfr, Amigo1, Amotl2, Ampd2, Anapc10, Anapc5, Angpt4, Angptl8, Ank1, Ankdd1b, Ankhd1, Ankle1,
Ankrd10, Ankrd12, Ankrd2, Ankrd28, Ankrd33b, Ankrd37, Ankrd50, Ankrd9, Ano2, Ano6, Anp32a, Anp32e, Anxa5, Anxa6, Ap1g1, Ap1m1, Ap1s2, Ap2a1, Ap4m1, Ap4s1, Ap5z1, Apaf1, Apbb2, Apc, Apc2,
Apex2, Aph1c, Apln, Aplp2, Apoc2, Apoo, App, Appl2, Aqp1, Ar, Arf4, Arf5, Arfgef1, Arhgap11a, Arhgap20, Arhgap21, Arhgap24, Arhgap25, Arhgap26, Arhgap27, Arhgap28, Arhgap29, Arhgap31, Arhgap35, Arhgap4,
Arhgap45, Arhgap6, Arhgap8, Arhgef1, Arhgef11, Arhgef12, Arhgef16, Arhgef19, Arhgef2, Arhgef28, Arhgef5, Arhgef6, Arhgef7, Arhgef9, Arid2, Arid3b, Arid3c, Arid4a, Arid4b, Ark2c, Arl1, Arl16, Arl2bp, Arl4a, Armc6,
Armc8, Arnt2, Arpc4, Arpp19, Arrdc1, Arrdc3, Arvcf, Asah1, Asap1, Ascl2, Ascl5, Asic4, Asl, Aspa, Asphd2, Asprv1, Astl, Atad3a, Atf1, Atf6b, Atf7ip, Atf7ip2, Atg10, Atg12, Atg13,
Atg2a, Atg2b, Atg9a, Atg9b, Atosa, Atp11c, Atp13a2, Atp1a1, Atp1b1, Atp2a3, Atp2c1, Atp2c2, Atp5f1b, Atp5f1c, Atp5if1, Atp5mc3, Atp5pb, Atp5pf, Atp5po, Atp6v0a4, Atp6v1d, Atp6v1g2, Atp8a1, Atp8a2, Atp9a,
Atrnl1, Atxn1, Atxn2, Atxn3, Atxn7l1, AU015836, Auh, Aurkb, Auts2, Avpi1, Axdnd1, Axin2, AY074887, Azi2, B3galnt1, B3galt6, B3gnt7, B630019K06Rik, Bag4, Bag5, Baiap2, Baiap3, Banp, Bap1, Barhl1,
Barx1, Basp1, Bbs2, Bbs5, BC024139, BC034090, Bcap29, Bcap31, Bcar1, Bcat1, Bccip, Bckdk, Bcl2l1, Bcl2l11, Bcl3, Bcl6, Bcl7a, Bcl7b, Bcl7c, Bcor, Bcorl1, Bcs1l, Bdh1, Becn1, Begain,
Bend6, Bgn, Bicdl1, Bin2, Birc2, Birc6, Bivm, Bloc1s2, Bloc1s3, Blvrb, Bmal2, Bmi1, Bmp2, Bmp2k, Bmp8a, Bmp8b, Bmper, Bmpr1a, Bms1, Bnc2, Bok, Bola1, Bola2, Bop1, Bora,
Bpi, Bpifb5, Bptf, Brca2, Brcc3, Brd10, Brd2, Brd3, Brd9, Brdt, Brf1, Brinp2, Brme1, Brpf1, Bsg, Bsn, Btbd18, Btbd9, Btc, Btf3, Btg2, Bub3, Bud31, Bzw1, C1qtnf5,
C4b, C730034F03Rik, C8g, Ca10, Ca7, Cacfd1, Cacna1a, Cacna1b, Cacna1g, Cacnb1, Cacnb2, Cacnb3, Cacng7, Cacng8, Cacybp, Cadm2, Cage1, Calb2, Calca, Calm1, Calm2, Calm3, Camk2d, Camkk1, Camkv,
Camsap2, Camta1, Cand1, Capn1, Capns1, Caprin1, Capstert, Card11, Carmil3, Casc3, Cask, Casp8ap2, Casr, Cast, Catsper2, Cav2, Cbarp, Cbfa2t2, Cbfb, Cbx4, Cc2d1a, Ccdc102a, Ccdc106, Ccdc116, Ccdc122,
Ccdc124, Ccdc127, Ccdc136, Ccdc137, Ccdc14, Ccdc157, Ccdc158, Ccdc17, Ccdc170, Ccdc40, Ccdc57, Ccdc59, Ccdc61, Ccdc68, Ccdc71, Ccdc81, Ccdc85a, Ccdc88c, Ccer2, Ccn4, Ccna1, Ccnb3, Ccnd1, Ccnd2, Ccne1,
Ccng2, Ccnl1, Ccno, Ccnyl1, Ccr10, Ccsap, Cct7, Ccz1, Cd19, Cd24a, Cd276, Cd300a, Cd37, Cd44, Cd81, Cd82, Cd99l2, Cda, Cdc14b, Cdc26, Cdc42ep3, Cdc73, Cdca2, Cdh15, Cdh18,
Cdh2, Cdh3, Cdip1, Cdiptos, Cdk16, Cdk17, Cdk18, Cdk6, Cdk9, Cdkl1, Cdkl2, Cdkl5, Cdkn1b, Cdkn2aip, Cdkn2c, Cdon, Cdpf1, Cdr2, Cds1, Cdv3, Cebpzos, Celf3, Celsr2, Celsr3, Cenph,
Cenpm, Cenpn, Cenps, Cenpv, Cep104, Cep131, Cep170, Cep170b, Cep19, Cep44, Cep76, Cep85, Cept1, Cers6, Cetn2, Cfap100, Cfap119, Cfap210, Cfap299, Cfap57, Chadl, Chaf1a, Chchd1, Chchd2, Chchd3,
Chchd7, Chd3, Chd4, Chek1, Chic2, Chit1, Chkb, Chmp3, Chmp4c, Chmp6, Chn2, Chpt1, Chrdl1, Chrna4, Chrng, Chst10, Chst11, Chst15, Chst9, Chsy1, Chtf18, Ciao2b, Cic, Cilk1, Cimap2,
Cimip2b, Cip2a, Cipc, Cit, Cited1, Ciz1, Ckap5, Clba1, Clcc1, Clcf1, Clcn5, Clcn6, Cldn12, Cldn18, Cldn7, Cldnd1, Clgn, Clip3, Clk2, Clk3, Clpsl2, Cltb, Cltc, Cmc2, Cmc4,
Cmss1, Cmtr1, Cmtr2, Cnbd2, Cnksr1, Cnnm3, Cnot7, Cnp, Cnppd1, Cntln, Cntnap2, Cntnap3, Coa5, Coa8, Coch, Cog8, Col11a2, Col16a1, Col1a1, Col2a1, Col4a1, Col6a2, Col8a1, Col9a2, Colec12,
Commd3, Commd7, Comp, Comt, Comtd1, Cops7a, Cops9, Coq4, Coro1a, Coro2a, Coro6, Cox16, Cox19, Cox6b2, Coxfa4, Coxfa4l3, Cpne6, Cpne8, Cpne9, Cpsf3, Cpsf6, Cpt1a, Cpxm1, Crabp2, Cracr2a,
Cracr2b, Crat, Crb2, Crcp, Creb1, Crebl2, Crem, Crip1, Crk, Crlf1, Crlf3, Crocc, Crot, Crtc3, Crybb2, Crybb3, Crybg1, Crygn, Csgalnact1, Csnk1d, Csnk1e, Csnk1g1, Csnk1g2, Csnk2b, Cspg4,
Ctdnep1, Ctnnal1, Ctnnb1, Ctnnd1, Ctnnd2, Ctsc, Ctsz, Cttn, Cul5, Cuta, Cux1, Cux2, Cxcl14, Cxcl2, Cyb5d1, Cyb5rl, Cyp39a1, Cyp7b1, Cypt3, Cyrib, D030025P21Rik, D3Ertd751e, D430041D05Rik, D5Ertd579e, D630036H23Rik,
Dagla, Dalrd3, Daxx, Dbp, Dbr1, Dcaf12l1, Dcaf5, Dcaf6, Dcaf8, Dcdc2a, Dchs1, Dclre1a, Dctn1, Dcun1d3, Ddah2, Ddn, Ddr1, Ddx11, Ddx18, Ddx39a, Ddx50, Ddx51, Ddx6, Decr2, Degs2,
Dennd10, Dennd2c, Depdc5, Derl1, Derl2, Dffb, Dgkh, Dgkk, Dgkz, Dhfr, Dhrs1, Dhrs3, Dhx30, Dhx35, Diaph3, Dicer1, Dido1, Dio3, Dip2a, Dipk1a, Dipk2a, Dixdc1, Dkk3, Dlg1, Dlg3,
Dlg5, Dlgap4, Dll1, Dll4, Dlx4, Dlx6, Dmd, Dmrt2, Dmrta1, Dmwd, Dnaaf1, Dnaaf6, Dnah11, Dnah17, Dnah2, Dnah9, Dnaja1, Dnajb4, Dnajc15, Dnajc2, Dnase1l1, Dnase2a, Dnmt3b, Doc2a, Doc2g,
Dock1, Dock11, Dock2, Dock9, Dolpp1, Dot1l, Dpf1, Dph6, Dpp4, Dpp8, Dpysl4, Dram1, Dram2, Drc5, Drgx, Drosha, Dsc3, Dsg2, Dsn1, Dst, Dstyk, Dtd2, Dtnb, Dtx1, Duoxa1,
Dusp1, Dusp16, Dusp4, Dusp9, Dux, Dvl1, Dvl2, Dync2li1, Dynlt1, Dynlt3, Dyrk2, Dzip1l, Dzip3, E030030I06Rik, E2f8, Eaf2, Ears2, Ebf2, Ebf4, Ebna1bp2, Echs1, Ecm1, Ecpas, Edf1, Edn2,
Eef1a1, Eef1akmt3, Eef1b2, Eef2k, Efcab3, Efcab9, Efcc1, Efhc1, Efhc2, Efl1, Efna1, Efna2, Eftud2, Egfem1, Egfl7, Egln1, Eif1b, Eif2b2, Eif3i, Eif4a1, Eif4g1, Eif5, Eif5a, Eif5b, Eif6,
Elapor1, Elavl2, Elf4, Elk1, Elk4, Elmo1, Elmod3, Elovl1, Elp4, Elp5, Emc9, Emd, Emid1, Eml3, Emx2, Endov, Enho, Enkur, Enpp5, Entpd1, Entr1, Entrep2, Entrep3, Eny2, Ephb3,
Ephx4, Epm2a, Epn3, Epor, Eps8l1, Eps8l2, Epsti1, Ercc1, Ercc2, Ergic1, Eri3, Ern2, Erp44, Esam, Esco1, Espn, Esrp2, Ess2, Esx1, Etl4, Eva1b, Evl, Ewsr1, Exo1, Exoc3,
Exosc3, Exosc4, Exosc8, Faap20, Faf1, Fahd1, Fahd2a, Fam107b, Fam120a, Fam135b, Fam169a, Fam171a2, Fam178b, Fam184a, Fam193a, Fam222a, Fam227b, Fam3c, Fam53b, Fam72a, Fam76b, Fam78a, Fam90a1b, Fanca, Fancb,
Fancc, Far1, Fasn, Fastk, Fau, Fblim1, Fbxl12, Fbxo10, Fbxo17, Fbxo22, Fbxo24, Fbxo27, Fbxo33, Fbxo39, Fbxo46, Fbxo5, Fbxo8, Fbxw5, Fchsd2, Fcmr, Fcna, Ferry3, Fezf2, Fgf13, Fgfr1,
Fgfrl1, Fhad1, Fhdc1, Fhip1b, Fhl2, Fign, Fiz1, Fkbp1a, Fkbp4, Flna, Flrt1, Fmnl1, Fmr1, Fn1, Fnbp1, Fnbp4, Fndc3b, Fndc4, Fndc5, Focad, Fos, Fosl2, Foxa2, Foxj3, Fpgt,
Fra10ac1, Frem2, Frg2f1, Frmd4a, Frs3, Fscn1, Fsip2, Fstl1, Fstl3, Ftl1, Fubp1, Fubp3, Fuom, Fxn, Fzd3, G3bp2, Gab3, Gabbr1, Gabpa, Gabra1, Gabra2, Gabre, Gabrq, Gad2, Gadl1,
Gak, Gale, Galk2, Galnt1, Galnt16, Galnt4, Galnt6, Galp, Gan, Gapdh, Gars1, Gata2, Gatad2a, Gba2, Gca, Gck, Gclm, Gdf6, Gemin7, Gemin8, Gen1, Gfer, Gfra1, Gga3, Ggn,
Ggnbp2, Ggps1, Ggt7, Ghitm, Gid4, Gin1, Gipc2, Git2, Gja4, Gk, Gk5, Glb1l2, Glcci1, Gle1, Gli2, Glipr2, Glis1, Glod4, Glrx5, Gls, Gltp, Glud1, Glyr1, Gm10406, Gm10645,
Gm10722, Gm10840, Gm10941, Gm11149, Gm11175, Gm11627, Gm11733, Gm11992, Gm21981, Gm21985, Gm21992, Gm26938, Gm27029, Gm29394, Gm29427, Gm3164, Gm3336, Gm3468, Gm3667, Gm37988, Gm43552, Gm4707, Gm5113, Gm5148, Gm5617,
Gm7008, Gm8108, Gm8206, Gm9978, Gmip, Gmnn, Gna11, Gnai2, Gnal, Gnas, Gnaz, Gng5, Gng7, Gng8, Gnl3l, Gnpda1, Gnptab, Gnptg, Golga1, Golga3, Golm2, Gosr2, Got1, Gp1bb, Gpank1,
Gpatch2, Gpc3, Gpc5, Gpcpd1, Gpd2, Gpr101, Gpr160, Gpr19, Gpr3, Gpr37l1, Gprasp3, Gps2, Gpsm2, Gramd1b, Grb14, Grb7, Greb1, Grep1, Gria4, Grik5, Grin1, Grin3b, Grip2, Gripap1, Grk4,
Grm2, Grm8, Grsf1, Gsdme, Gse1, Gsk3b, Gskip, Gsn, Gsto2, Gstz1, Gsx2, Gtf2a1, Gtf2a1l, Gtf2h4, Gtf3c4, Gtf3c6, Gtpbp3, Gtpbp6, Gtse1, Guca2b, Gucy1a1, Gyg1, H2-T5, H2az2, H2bc1,
H2bc12, H2bc21, H2bc3, H3-3a, H3c2, Hadh, Hadha, Hagh, Harbi1, Haus7, Hccs, Hcfc1, Hdac5, Hdac6, Hdac7, Hddc2, Hdgf, Hdhd2, Hdhd5, Hectd3, Hecw2, Helz, Hemk2, Hes1, Hexd,
Hexim2, Hfe, Hfm1, Hhip, Hic1, Hic2, Hif3a, Higd1a, Hint2, Hint3, Hipk1, Hjurp, Hk1, Hlcs, Hmcn2, Hmgb1, Hmgb3, Hmgn1, Hmgn2, Hmmr, Hmx2, Hnrnpa0, Hnrnpa2b1, Hnrnpf, Hnrnph1,
Hnrnph3, Hnrnpk, Hnrnpl, Hnrnpll, Hnrnpr, Homer1, Homer3, Hook1, Hoxa11, Hoxa2, Hoxa7, Hoxc8, Hoxd9, Hpcal1, Hpgd, Hs3st1, Hsd11b2, Hsd17b10, Hsd17b4, Hsd17b8, Hsd3b7, Hsf2, Hsf4, Hsp90aa1, Hspa1a,
Hspa1b, Hspa1l, Hspa5, Hspa9, Hspb6, Hspe1, Htatsf1, Htr1b, Htr2c, Htr5a, Htr6, Huwe1, Hycc1, Hycc2, Ica1, Icmt, Id2, Id3, Idh3b, Idi1, Ier3, Ifnar1, Ifnar2, Ifrd1, Ift46,
Ift57, Igf2, Igfbp4, Iglon5, Igsf1, Igsf3, Ikbip, Ikbkb, Ikzf3, Ikzf4, Ikzf5, Il10rb, Il13ra1, Il22ra1, Il27, Il6st, Ildr2, Immp1l, Immt, Imp4, Impa1, Impdh1, Inava, Ing2, Ing3,
Inhca, Inka1, Inpp4a, Inpp4b, Inpp5e, Insc, Insig2, Insr, Insyn1, Ints1, Ints14, Ints6l, Invs, Ip6k2, Ipo4, Ipo5, Iqcg, Iqch, Iqgap3, Iqsec1, Iqsec3, Irak1, Irf3, Isl1, Isl2,
Isoc1, Itga4, Itga8, Itgb1, Itgb1bp1, Itgb4, Itm2a, Itprip, Izumo4, Jarid2, Jdp2, Jmjd1c, Josd2, Jun, Jund, Jup, Kansl1, Kat2b, Kat6b, Katnal1, Kbtbd4, Kcna2, Kcnd1, Kcnd3, Kcnh2,
Kcnh3, Kcnh7, Kcnj3, Kcnk18, Kcnmb4, Kcnq1, Kcnt1, Kcp, Kctd3, Kctd9, Kdm1a, Kdm2b, Kdm4a, Kdm5c, Kdm6a, Khdrbs2, Kiaa0100, Kif1b, Kif24, Kif2b, Kifc3, Kirrel1, Kirrel2, Klc1, Klc2,
Klc3, Klf10, Klhdc10, Klhdc8b, Klhl15, Klhl17, Klhl2, Klhl28, Klhl31, Klhl35, Klk8, Kmt2a, Kmt2b, Kmt5a, Kmt5c, Knop1, Knstrn, Kpna4, Kpna6, Kpnb1, Krabd3, Kras, Kremen1, Kremen2, Krt16,
Krt32, Krt33b, Krt5, Krt79, Krt87, Krtap10-31, Krtcap2, Ksr1, Kxd1, Kyat1, L1cam, L3mbtl3, L3mbtl4, Lacc1, Lama1, Lamb1, Lamb2, Lamc2, Lamtor1, Lancl2, Large1, Larp1b, Larp4, Las1l, Lats1,
Lats2, Lbr, Lcp1, Ldhal6b, Ldoc1, Lepr, Leprotl1, Lfng, Lgi2, Lhcgr, Lhpp, Lhx1, Lias, Lif, Limd2, Limk1, Lims2, Lin7a, Lin7b, Lin9, Lingo1, Lingo3, Llgl2, Lmtk3, Lnpep,
Lnpk, Lonrf2, Lpar1, Lpcat2, Lpcat3, Lpcat4, Lpl, Lrba, Lrch2, Lrch4, Lrfn1, Lrp6, Lrpap1, Lrrc1, Lrrc24, Lrrc3, Lrrc45, Lrrc47, Lrrc58, Lrrc63, Lrrc73, Lrrc8b, Lrrd1, Lrrfip1, Lrrfip2,
Lrriq3, Lrrk1, Lrrn1, Lrsam1, Lrwd1, Lsamp, Lsm1, Lsm14a, Lsm14b, Lsm3, Lsm4, Lsm7, Lsp1, Lss, Ltbr, Ly6k, Lyar, Lypd1, Lypd3, Lypla1, Lyplal1, Lyrm1, Lyst, Lzts1, Lzts2,
M1ap, Mab21l4, Mad2l1, Madd, Maf1, Maff, Maged1, Maged2, Magi3, Magix, Magohb, Magt1, Malt1, Mamstr, Man2c1, Maob, Map2k2, Map2k7, Map3k10, Map3k14, Map3k4, Map3k7, Map4k4, Map7d1, Map7d3,
Map9, Mapk14, Mapk3, Mapk4, Mapk6, Mapk7, Mapk8ip3, Mapkapk2, Mapkapk3, Mapre2, Marchf11, Mark1, Mark2, Mark4, Mars1, Maskbp3, Mast1, Mast2, Mast4, Mat2b, Matr3, Mau2, Mbd3, Mbd6, Mboat2,
Mcam, Mccc1, Mcf2l, Mcm7, Mcoln2, Mcph1, Mdga1, Mdh2, Mdm2, Mecp2, Med12, Med13, Med13l, Med28, Med8, Mef2c, Megf10, Megf6, Mei4, Meis3, Men1, Mertk, Mest, Metap1d, Metap2,
Mettl1, Mettl18, Mettl21a, Mettl25, Mettl27, Mettl3, Mex3c, Mfap2, Mfap3l, Mfap4, Mgat2, Mical1, Mical2, Mical3, Mid1, Mier2, Mif4gd, Mindy1, Mindy4, Mink1, Mis12, Mlh1, Mllt10, Mllt3, Mlph,
Mlxip, Mlxipl, Mmadhc, Mmd2, Mme, Mmrn2, Mnmip1, Moap1, Mob3a, Mocs1, Mogat2, Morc2a, Morc2b, Morf4l2, Mpc1, Mpc2, Mpdz, Mpp2, Mpped1, Mpzl1, Mrm1, Mrm3, Mroh1, Mroh8, Mrpl14,
Mrpl19, Mrpl2, Mrpl21, Mrpl28, Mrpl36, Mrpl38, Mrpl39, Mrpl47, Mrpl49, Mrps15, Mrps16, Mrps6, Mrps7, Mrtfa, Msc, Msh3, Msh5, Msi1, Msi2, Msl2, Msl3, Msmo1, Msn, Msrb2, Mst1r,
Mta1, Mtch1, Mtcp1, Mtdh, Mterf3, Mtf1, Mtfmt, Mthfr, Mthfsd, Mtmr10, Mtmr14, Mtnap1, Mtx1, Mul1, Mutyh, Mvb12b, Mxi1, Myadml2, Myc, Myd88, Myh10, Myh14, Myh7, Myh9, Myl3,
Myl4, Myo10, Myo15b, Myo18a, Myo19, Myo1b, Myo1c, Myocd, Myog, Myorg, N4bp2, N4bp2l1, Naa10, Naa15, Naa30, Naa38, Naa60, Nab2, Nabp2, Naca, Nacc2, Nadk2, Nalf1, Nans, Narf,
Nat8f1, Nav2, Nbeal1, Ncald, Ncapg, Ncbp2, Ncdn, Ncf4, Nck1, Nckap1, Ncoa6, Ncor2, Ndc80, Nde1, Ndn, Ndrg1, Ndufa1, Ndufaf3, Ndufaf8, Ndufb3, Ndufs1, Ndufs3, Ndufs7, Necab1, Necab3,
Necap2, Nectin3, Nectin4, Nedd4l, Negr1, Neil3, Nek2, Nek5, Nek8, Nelfb, Nemp1, Neto1, Neurog1, Nf1, Nfatc2, Nfe2l1, Nfic, Nfix, Nfkb1, Nfs1, Nfu1, Nfyb, Ngf, Nhlrc2, Nhs,
Nhsl2, Ninj1, Nipal4, Nipbl, Nisch, Nkiras1, Nkrf, Nkx2-3, Nle1, Nlgn2, Nme2, Nmu, Nob1, Noc4l, Noct, Nol10, Nol4, Nol4l, Nono, Nop14, Nop16, Nop56, Nop58, Nop9, Notch4,
Noxo1, Npas1, Npdc1, Nphp3, Npl, Npr3, Nptx2, Nr0b1, Nr1d2, Nr1h2, Nr3c2, Nr4a3, Nr5a1, Nras, Nrep, Nrg1, Nrgn, Nrk, Nrxn1, Nrxn2, Nsa2, Nsdhl, Nsfl1c, Nsg1, Nsmaf,
Nsmf, Nsun2, Nsun3, Nsun5, Nsun6, Nt5c, Nt5c2, Nt5dc1, Nt5el, Ntrk3, Ntsr1, Nub1, Nubp1, Nucb1, Nucks1, Nudcd1, Nudcd2, Nudt1, Nudt12, Nudt16, Nudt19, Nudt2, Nudt3, Nufip2, Nup133,
Nup153, Nup205, Nup37, Nup50, Nup62cl, Nup88, Nxn, Nxph1, Nxt2, Nyap1, Oard1, Oaz2, Obscn, Obsl1, Ocrl, Odf2l, Odr4, Ogg1, Olfm1, Olig2, Ophn1, Oplah, Oprm1, Optc, Or2t45,
Or52n4, Orai3, Osbpl3, Osbpl7, Osbpl9, Ost4, Ostm1, Otop1, Otop3, Otud5, Ovol1, Oxct1, Oxsm, P2rx2, P2rx7, P3r3urf, P4hb, P4htm, Pabir2, Pabpc2, Pabpc5, Pacrg, Pacs2, Pacsin3, Paf1,
Pafah1b1, Paics, Pak1ip1, Pak3, Pak6, Palm3, Pank1, Pank2, Pank4, Papola, Paqr3, Paqr8, Parm1, Parp12, Parp3, Parp9, Parpbp, Parvb, Patl2, Patz1, Pax2, Paxip1, Pbk, Pbld1, Pbld2,
Pcbp4, Pccb, Pcdh1, Pcdh10, Pcdh11x, Pcdh19, Pcdh9, Pcdha5, Pcdhga9, Pced1b, Pcf11, Pcgf2, Pcif1, Pclo, Pcmt1, Pcmtd1, Pcnx3, Pcnx4, Pcsk1n, Pctp, Pcyt2, Pdcd2, Pdcd5, Pde10a, Pde12,
Pde1b, Pde3b, Pde4a, Pde4c, Pde4d, Pde7a, Pde8b, Pdgfd, Pdgfra, Pdhx, Pdia3, Pdk3, Pdlim2, Pdpn, Pdxp, Pdzd11, Pdzrn3, Pea15a, Pebp1, Peds1, Pex1, Pex5, Pfas, Pfdn6, Pfkfb1,
Pfkfb2, Pfkfb3, Pgap2, Pgbd5, Pgls, Pgm2l1, Pgpep1l, Pgrmc1, Phc2, Phf14, Phf21a, Phf21b, Phf24, Phf3, Phf6, Phf7, Phf8, Phkg2, Phlda2, Phldb1, Phlpp1, Phospho2, Phrf1, Phyh, Pi16,
Pi4kb, Pias2, Pidd1, Piezo1, Piga, Pigb, Pigg, Pign, Pigv, Pigw, Pih1d2, Pik3ca, Pik3ip1, Pim2, Pim3, Pinlyp, Pip4k2a, Pip4k2b, Pip5k1c, Pip5kl1, Pitpnm1, Pitpnm2, Piwil4, Pja1, Pkd2,
Pkhd1l1, Pkm, Pkn1, Pkn3, Pla2g12a, Pla2g4b, Pla2g5, Plag1, Plagl1, Plagl2, Plcb4, Plch2, Plcxd1, Plcxd2, Pld2, Plec, Plekha2, Plekha4, Plekhb1, Plekhd1, Plekhg2, Plekhm2, Plin2, Plp2, Plppr3,
Plxdc2, Plxna3, Pmepa1, Pmp22, Pmpca, Pmpcb, Pnck, Pnma3, Pnrc1, Pnrc2, Podxl2, Pofut1, Pofut2, Poglut2, Pola1, Pold1, Pold2, Pole, Polg2, Poll, Polr1c, Polr1g, Polr2e, Polr2f, Polr3gl,
Pomgnt1, Pop7, Por, Pou2af3, Pou2f1, Pou4f3, Pou6f1, Ppa2, Ppat, Ppib, Ppid, Ppig, Ppih, Ppm1d, Ppm1h, Ppm1l, Ppm1m, Ppp1cc, Ppp1r12a, Ppp1r13l, Ppp1r15a, Ppp1r18, Ppp1r36, Ppp1r9a, Ppp1r9b,
Ppp2r2c, Ppp4r1, Ppp4r3b, Pprc1, Ppt2, Pqbp1, Pradc1, Prag1, Prdm11, Prdm16, Prdx1, Prdx4, Prex1, Prickle4, Prim2, Prima1, Prkaa1, Prkab1, Prkacb, Prkag3, Prkcd, Prkce, Prkch, Prkcz, Prkd1,
Prkdc, Prkg2, Prkn, Prkrip1, Prm3, Prmt3, Prmt7, Proca1, Prom2, Prox1, Prpf40b, Prr19, Prr5l, Prrg1, Prrg4, Prrx2, Prss36, Prss38, Prss40, Prss44, Prss47, Prtn3, Psd, Psd3, Psma3,
Psma4, Psma8, Psmb7, Psmc2, Psmc3, Psmd12, Psmd9, Psmg2, Psmg3, Psmg4, Psrc1, Ptbp1, Ptdss1, Ptges, Ptges3l, Ptgr3, Pthlh, Ptma, Ptms, Ptp4a2, Ptpa, Ptpn2, Ptpn21, Ptprf, Ptprs,
Pttg1ip, Pura, Pus1, Pwwp3a, Pwwp3b, Pxmp2, Pxn, Pxylp1, Pycr2, Pygo2, Pym1, Qars1, Qser1, Qtman, R3hdm2, Rab11b, Rab20, Rab29, Rab2b, Rab34, Rab37, Rab3d, Rab40c, Rab4a, Rab5c,
Rab5if, Rab9, Rabep2, Rabgap1, Rabl2, Rad18, Rad23a, Rad51ap1, Rad54b, Rad54l2, Radil, Rai2, Rala, Ralgapa2, Ralgds, Ralgps1, Ranbp1, Rap1gap, Rap2c, Rapsn, Rara, Rasal3, Rasd1, Rasgef1a, Rasgrf2,
Rasgrp1, Rasgrp2, Rasl11b, Rasl12, Rassf1, Rassf2, Rassf5, Rassf7, Rassf8, Raver1, Raver2, Rb1, Rbbp4, Rbbp6, Rbl1, Rbm14, Rbm33, Rbm38, Rbm39, Rbm42, Rbm43, Rbm48, Rbm6, Rbms1, Rbms3,
Rbmx2, Rbmxl1, Rbmxl2, Rbpj, Rbpms, Rc3h1, Rc3h2, Rcan3, Rcbtb2, Rce1, Rcor1, Rcsd1, Rd3, Rdh13, Rdm1, Reep2, Relb, Relch, Renbp, Reps1, Rere, Retreg2, Retsat, Rfesd, Rfx3,
Rfx5, Rfx7, Rgl1, Rgl2, Rgma, Rgp1, Rgs10, Rgs11, Rgs16, Rgs17, Rgs22, Rgs3, Rgs4, Rgs6, Rgs7, Rhbdd3, Rhbdf1, Rhbg, Rhobtb1, Rhoq, Rhou, Rhpn2, Ribc2, Ric8b, Rilpl1,
Rimbp2, Rimklb, Rint1, Ripply1, Rln1, Rmdn1, Rmdn3, Rmnd5b, Rnaseh2a, Rnaseh2c, Rnasek, Rnf111, Rnf114, Rnf128, Rnf135, Rnf138, Rnf144b, Rnf145, Rnf157, Rnf17, Rnf19b, Rnf20, Rnf212, Rnf214, Rnf217,
Rnf38, Rnf41, Rnf43, Rnf44, Rnft1, Rnft2, Rnmt, Rnpc3, Rnpep, Rnpepl1, Robo2, Rock2, Rogdi, Rom1, Ropn1, Ropn1l, Rora, Rorc, Rp2, Rpain, Rpl11, Rpl12, Rpl15, Rpl18, Rpl22l1,
Rpl23a, Rpl24, Rpl35a, Rpl36a, Rpl38, Rpl5, Rpl9, Rpn2, Rpp25l, Rprd1b, Rprd2, Rprml, Rps10, Rps14, Rps15, Rps18, Rps19, Rps29, Rps4x, Rps8, Rreb1, Rrp36, Rrp9, Rsad1, Rsbn1,
Rspo1, Rtf2, Rtkn, Rtl4, Rtl5, Rtn4rl1, Rubcn, Runx2, Runx3, Rusc1, Rusf1, Ruvbl1, Rwdd2b, Rxfp4, Rxrg, S1pr1, Sack1b, Sack1e, Sack1g, Safb, Safb2, Sall4, Samhd1, Sapcd2, Sat1,
Sbf1, Sbno1, Scaf1, Scg5, Sclt1, Scn3b, Scn8a, Sco1, Scube3, Scyl3, Sdc4, Sdccag8, Sde2, Sdf4, Sdha, Sdhaf2, Sdhaf4, Sdk2, Sec11c, Sec16a, Sec24b, Sec31a, Secisbp2, Sel1l3, Selenof,
Sema3b, Sema3g, Sema4b, Senp1, Sephs2, Serinc1, Serp2, Serpinb5, Serpini1, Sertad1, Sertad4, Sestd1, Setbp1, Setd1a, Setd2, Setd3, Setd5, Setx, Sez6, Sez6l, Sf1, Sfmbt1, Sfr1, Sfrp2, Sfswap,
Sft2d1, Sgcd, Sgk1, Sgms1, Sgms2, Sgsh, Sgsm2, Sgtb, Sh2d4a, Sh3bp1, Sh3bp2, Sh3kbp1, Sharpin, Shc4, Shd, She, Shisa5, Shisa7, Shisal1, Shld2, Shoc2, Shox2, Siah1b, Siah2, Sik3,
Sipa1l3, Sirpa, Sirt2, Sirt4, Sirt7, Skap2, Skic2, Skp1, Skp2, Slain1, Slbp, Slc10a3, Slc10a4-ps, Slc10a7, Slc12a4, Slc12a6, Slc12a8, Slc14a1, Slc17a7, Slc20a1, Slc22a12, Slc22a21, Slc22a4, Slc22a5, Slc23a4,
Slc24a3, Slc25a14, Slc25a26, Slc25a27, Slc25a28, Slc25a36, Slc25a39, Slc25a43, Slc25a5, Slc25a53, Slc29a3, Slc29a4, Slc2a4, Slc30a3, Slc30a4, Slc30a9, Slc32a1, Slc33a1, Slc37a2, Slc38a11, Slc39a13, Slc39a6, Slc39a8, Slc41a1, Slc43a1,
Slc43a2, Slc45a4, Slc47a1, Slc49a3, Slc4a2, Slc4a4, Slc52a3, Slc5a3, Slc60a1, Slc68a2, Slc6a6, Slc75a1, Slc7a10, Slc9a1, Slc9a8, Slco3a1, Slco5a1, Slirp, Slit2, Slit3, Slitrk2, Slitrk4, Slmap, Slpi, Smad5,
Smarcc1, Smarcd1, Smarce1, Smc2, Smim1, Smim14, Smim20, Smtn, Snap29, Sncg, Sned1, Snrnp25, Snrnp35, Snrpa, Snrpb2, Snrpc, Snrpe, Sntg1, Snx13, Snx22, Snx24, Snx29, Soat1, Socs1, Socs5,
Socs6, Sohlh2, Sorcs2, Sort1, Sos2, Sowahd, Sox13, Sox18, Sox6, Sox8, Sp3, Sp4, Sp9, Spaca1, Spag7, Spata1, Spata13, Spata17, Spata18, Spata3, Spata33, Spatc1, Spats2l, Spc25, Spdye4b,
Spem1, Sphk1, Sphk2, Spink2, Spint2, Spopl, Spred3, Spring1, Spsb2, Sptbn4, Srcap, Srcin1, Srd5a1, Srebf1, Srf, Srgap2, Srpx, Srsf1, Srsf10, Srsf4, Srsf5, Srsf9, Ssbp2, Ssbp3, Ssrp1,
Sstr3, Ssu2, St13, St3gal2, St3gal6, St6gal1, St6galnac3, St6galnac4, Stag1, Stag2, Stam, Stard3, Stard7, Stard8, Stard9, Stat3, Stc2, Stk10, Stk11, Stk24, Stk26, Stmn1, Stoml2, Stt3a, Stt3b,
Stx11, Stx18, Stx4a, Stx5a, Styxl1, Sub1, Suclg1, Suds3, Sugp2, Sult2a4, Sumo2, Sun2, Sun3, Supt16, Supt20, Supt3, Supt5, Susd3, Susd4, Suv39h1, Suv39h2, Suz12, Sv2b, Svil, Sycp2l,
Syk, Syn1, Syne4, Syngap1, Synj1, Synj2, Synpo, Syp, Sys1, Syvn1, Tab2, Tab3, Tacc3, Tada2b, Tada3, Taf4, Taf9b, Tagln2, Tal1, Tanc2, Taok2, Tap2, Tatdn1, Tatdn2, Tatdn3,
Taz, Tbc1d1, Tbc1d16, Tbc1d17, Tbc1d2, Tbc1d22a, Tbc1d25, Tbk1, Tbl1x, Tbpl1, Tbr1, Tbrg4, Tbx20, Tbx5, Tbx6, Tc2n, Tcaf1, Tcea1, Tceal3, Tceanc2, Tcf23, Tcf4, Tcf7l2, Tchp, Tcirg1,
Tctn3, Tdh, Tdrd3, Tdrd9, Tdrp, Tedc2, Tef, Telo2, Tepsin, Terb2, Tes, Tesmin, Tet2, Tex101, Tex30, Tex54, Tfam, Tfap2c, Tfap4, Tfb2m, Tfdp1, Tfeb, Tfg, Tfip11, Tgfb1,
Tgfbr1, Tgfbrap1, Thap2, Thap7, Them7, Thnsl2, Thoc6, Thra, Thumpd3, Tial1, Tigd3, Timeless, Timm17b, Timm22, Timm50, Timm9, Timp3, Tinagl1, Tjp2, Tktl1, Tlcd2, Tlcd3a, Tle4, Tle6, Tlk1,
Tll2, Tm6sf1, Tm7sf3, Tm9sf3, Tmbim1, Tmbim4, Tmc4, Tmc6, Tmc8, Tmed2, Tmed3, Tmem106b, Tmem106c, Tmem120b, Tmem126b, Tmem128, Tmem129, Tmem130, Tmem164, Tmem168, Tmem175, Tmem178, Tmem179, Tmem183a, Tmem214,
Tmem234, Tmem247, Tmem256, Tmem26, Tmem275, Tmem33, Tmem39a, Tmem42, Tmem45a, Tmem45b, Tmem50b, Tmem51, Tmem59, Tmem62, Tmem63b, Tmem72, Tmem74b, Tmem94, Tmf1, Tmpo, Tmprss2, Tmsb10, Tmtc1, Tmx2, Tnfaip2,
Tnfaip3, Tnfaip8l3, Tnfrsf13b, Tnik, Tnk1, Tnni3, Tnpo1, Tnrc18, Tnrc6a, Tnrc6c, Tns3, Toe1, Tomm22, Top2b, Topbp1, Tor1aip1, Tor1aip2, Tor3a, Tox4, Tpm3, Tppp3, Tpr, Tpra1, Tpx2, Traf1,
Traf3, Traf4, Traf5, Traf7, Trafd1, Trak2, Tram2, Trappc14, Trappc3, Trappc6a, Trarg1, Trav6-3, Trib3, Trim28, Trim29, Trim32, Trim44, Trim46, Trim59, Triobp, Trip12, Trip13, Trip4, Trmo, Trmt13,
Trmt2a, Trmt2b, Trnp1, Trp53bp2, Trp53rkb, Trp73, Trpc5, Trpc6, Trpm6, Trpm8, Trpv4, Trrap, Tsc22d1, Tsc22d3, Tsc22d4, Tsg101, Tsga10ip, Tshz2, Tspan2, Tspan5, Tspan6, Tspan9, Tspyl2, Tsr3, Tssk6,
Ttc14, Ttc23l, Ttc28, Ttc7, Tti1, Ttll12, Ttll4, Ttll8, Ttyh3, Tuba3a, Tubd1, Tulp1, Tulp2, Twf2, Twist1, Txndc17, Txndc9, Txnrd2, Uba1, Ubash3b, Ube2a, Ube2d1, Ube2e3, Ube2j1, Ube2k,
Ube2q1, Ube3b, Ubiad1, Ubl4a, Ubl5, Ubqln4, Ubr2, Ubr7, Ubxn11, Ubxn2a, Ubxn6, Ucp2, Ufm1, Ugcg, Uggt2, Ugt8a, Uhmk1, Uhrf1, Uhrf2, Ulk1, Ulk2, Ulk4, Unc119b, Unc13d, Unc50,
Unc5a, Unc5d, Upp2, Uqcc2, Uqcc5, Uqcrc1, Uros, Usb1, Usf1, Usf2, Usp1, Usp11, Usp2, Usp21, Usp25, Usp29, Usp32, Usp36, Usp42, Utf1, Utp15, Vamp2, Vamp4, Vangl2, Vars1,
Vars2, Vav1, Vcan, Vcf1, Vcl, Vdac2, Vdr, Vgll2, Vhl, Vim, Vipas39, Vkorc1l1, Vma21, Vma22, Vps13b, Vps16, Vps26a, Vps26c, Vps4a, Vps51, Vps52, Vps53, Vps54, Vti1a, Vwa3b,
Vwa5b1, Vwc2l, Wbp4, Wdr1, Wdr44, Wdr46, Wdr7, Wdr77, Wdr81, Wdr83, Wdr83os, Wdr93, Wfdc1, Wfdc12, Wfdc6a, Wipf3, Wnk2, Wnt11, Wnt3a, Wnt5a, Wnt7a, Wnt7b, Wsb1, Wscd1, Wtap,
Wwc1, Xiap, Xk, Xkr5, Xpnpep3, Xpo7, Xrcc1, Xtbd1, Yipf3, Yipf6, Yju2b, Yod1, Ypel1, Ypel3, Yrdc, Ythdf1, Ywhab, Ywhae, Ywhah, Ywhaq, Ywhaz, Yy1, Zbed4, Zbed6, Zbtb1,
Zbtb14, Zbtb18, Zbtb25, Zbtb26, Zbtb33, Zbtb34, Zbtb38, Zbtb4, Zbtb44, Zbtb45, Zbtb49, Zbtb6, Zbtb8os, Zc3h12b, Zc3h4, Zc3h7a, Zdbf2, Zdhhc12, Zdhhc15, Zdhhc17, Zdhhc6, Zdhhc7, Zdhhc8, Zfat, Zfc3h1,
Zfhx2, Zfhx3, Zfhx4, Zfp109, Zfp113, Zfp12, Zfp142, Zfp143, Zfp146, Zfp148, Zfp185, Zfp236, Zfp248, Zfp296, Zfp319, Zfp322a, Zfp326, Zfp335, Zfp362, Zfp367, Zfp36l1, Zfp385b, Zfp386, Zfp423, Zfp462,
Zfp467, Zfp512b, Zfp518a, Zfp524, Zfp532, Zfp597, Zfp619, Zfp62, Zfp628, Zfp639, Zfp646, Zfp663, Zfp668, Zfp68, Zfp696, Zfp715, Zfp768, Zfp770, Zfp771, Zfp784, Zfp791, Zfp820, Zfp830, Zfp846, Zfp853,
Zfp871, Zfp92, Zfp93, Zfp930, Zfp94, Zfp941, Zfp942, Zfp994, Zfpm1, Zfr, Zfx, Zfyve16, Zhx1, Zhx3, Zic4, Zkscan16, Zkscan3, Zmiz1, Zmiz2, Zmym3, Zmym4, Zmym5, Zmynd12, Zmynd8, Znhit1,
Znhit3, Znrf2, Znrf3, Zpr1, Zrsr2, Zyg11a, Zzef1, Zzz3
